# sleep apnea

Organism: Xenopus laevis
Source: Alliance of Genome Resources disease annotations
Evidence codes: IEA electronic annotation

A sleep disorder characterized by repeated cessation and commencing of breathing that repeatedly disrupts sleep.

Associated genes (14):
- adipoq.L (adiponectin, C1Q and collagen domain containing L homeolog): marker via orthology, IEA based on ADIPOQ (Hsa)
- adipoq.S (adiponectin, C1Q and collagen domain containing S homeolog): marker via orthology, IEA based on ADIPOQ (Hsa)
- il18.L (interleukin 18 gene 1 L homeolog): implicated via orthology, IEA based on IL18 (Hsa)
- il18.S (interleukin 18 gene 1 S homeolog): implicated via orthology, IEA based on IL18 (Hsa)
- il6r.L (interleukin 6 receptor L homeolog): marker via orthology, IEA based on IL6R (Hsa)
- il6r.S (interleukin 6 receptor S homeolog): marker via orthology, IEA based on IL6R (Hsa)
- ins.L (insulin L homeolog): implicated via orthology, IEA based on INS (Hsa)
- ins.S (insulin S homeolog): implicated via orthology, IEA based on INS (Hsa)
- lepr.L (leptin receptor L homeolog): marker via orthology, IEA based on LEPR (Hsa)
- lepr.S (leptin receptor S homeolog): marker via orthology, IEA based on LEPR (Hsa)
- serpine1.L (serpin peptidase inhibitor, clade E (nexin, plasminogen activator inhibitor type 1), member 1 L homeolog): marker via orthology, IEA based on SERPINE1 (Hsa)
- serpine1.S (serpin peptidase inhibitor, clade E (nexin, plasminogen activator inhibitor type 1), member 1 S homeolog): marker via orthology, IEA based on SERPINE1 (Hsa)
- tbp.L (TATA-box binding protein L homeolog): marker via orthology, IEA based on TBP (Hsa)
- tbp.S (TATA-box binding protein S homeolog): marker via orthology, IEA based on TBP (Hsa)

Further genes annotated to more specific terms (77):
- pla2g7.L (phospholipase A2 group VII L homeolog)
- ghrh.L (growth hormone releasing hormone L homeolog)
- il6.L (interleukin 6 L homeolog)
- lbx1.L (ladybird homeobox 1 L homeolog)
- gc.S (group-specific component (vitamin D binding protein) S homeolog)
- hcrt.S (hypocretin (orexin) neuropeptide precursor S homeolog)
- crp.2.L (C-reactive protein, pentraxin-related, gene 2 L homeolog)
- adrb1.S (adrenoceptor beta 1 S homeolog)
- crp.L (C-reactive protein, pentraxin-related L homeolog)
- ngf.L (nerve growth factor L homeolog)
- cyba.S (cytochrome b-245 alpha polypeptide S homeolog)
- ptx3.S (pentraxin 3 S homeolog)
- rela.L (RELA proto-oncogene, NF-kB subunit L homeolog)
- mapt.S (microtubule associated protein tau S homeolog)
- tnfrsf1a.S (TNF receptor superfamily member 1A S homeolog)
- mapt.L (microtubule associated protein tau L homeolog)
- nr3c1.S (nuclear receptor subfamily 3 group C member 1 S homeolog)
- ptgs2.S (prostaglandin-endoperoxide synthase 2S homeolog)
- ace.L (angiotensin I converting enzyme L homeolog)
- ntrk1.L (neurotrophic receptor tyrosine kinase 1 L homeolog)
- ngf.S (nerve growth factor S homeolog)
- il6.S (interleukin 6 S homeolog)
- edn1.L (endothelin 1 L homeolog)
- crp.2.S (C-reactive protein, pentraxin-related, gene 2 S homeolog)
- lep.S (leptin S homeolog)
- vdr.L (vitamin D receptor L homeolog)
- tnfrsf1a.L (TNF receptor superfamily member 1A L homeolog)
- ednra.S (endothelin receptor type A S homeolog)
- slc6a4l.S (solute carrier family 6 (neurotransmitter transporter), member 4 like S homeolog)
- ednra.L (endothelin receptor type A L homeolog)
- phox2b.S (paired like homeobox 2B S homeolog)
- ptx3.L (pentraxin 3 L homeolog)
- tardbp.S (TAR DNA binding protein S homeolog)
- mmp9.2.L (matrix metallopeptidase 9 gene 2 L homeolog)
- bdnf.S (brain-derived neurotrophic factor S homeolog)
- cysltr1.L (cysteinyl leukotriene receptor 1 L homeolog)
- ntrk1.S (neurotrophic receptor tyrosine kinase 1 S homeolog)
- nos3.L (nitric oxide synthase 3 L homeolog)
- lbx1.S (ladybird homeobox 1 S homeolog)
- hmox1.L (heme oxygenase 1 L homeolog)
- hcrt.L (hypocretin (orexin) neuropeptide precursor L homeolog)
- slc6a4l.L (solute carrier family 6 (neurotransmitter transporter), member 4 like L homeolog)
- hmox1.S (heme oxygenase 1 S homeolog)
- tnf.S (tumor necrosis factor S homeolog)
- ccl5.S (chemokine (C-C motif) ligand 5 S homeolog)
- tardbp.L (TAR DNA binding protein L homeolog)
- slc6a4.L (solute carrier family 6 (neurotransmitter transporter), member 4 L homeolog)
- myo1h.S (myosin IH S homeolog)
- ctss.S (cathepsin S S homeolog)
- adrb1.L (adrenoceptor beta 1 L homeolog)
- lep.L (leptin L homeolog)
- il1b.S (interleukin 1 beta S homeolog)
- cysltr1.S (cysteinyl leukotriene receptor 1 S homeolog)
- vdr.S (vitamin D receptor S homeolog)
- crp.4.L (C-reactive protein, pentraxin-related, gene 4 L homeolog)
- nr3c1.L (nuclear receptor subfamily 3 group C member 1 L homeolog)
- mmp9.S (matrix metallopeptidase 9 gene 1 S homeolog)
- app.S (amyloid beta precursor protein S homeolog)
- ccl5.L (chemokine (C-C motif) ligand 5 L homeolog)
- phox2b.L (paired like homeobox 2B L homeolog)
- sftpb.L (surfactant, pulmonary-associated protein B L homeolog)
- nos2.S (nitric oxide synthase 2 S homeolog)
- edn1.S (endothelin 1 S homeolog)
- app.L (amyloid beta precursor protein L homeolog)
- ptgs2.L (prostaglandin-endoperoxide synthase 2 L homeolog)
- myo1h.L (myosin IH L homeolog)
- cyba.L (cytochrome b-245 alpha polypeptide L homeolog)
- il1b.L (interleukin 1 beta L homeolog)
- mmp9.2.S (matrix metallopeptidase 9 gene 2 S homeolog)
- ctss.L (cathepsin S L homeolog)
- slc6a4.S (solute carrier family 6 (neurotransmitter transporter), member 4 S homeolog)
- sftpb.S (surfactant, pulmonary-associated protein B S homeolog)
- ltc4s.2.L (leukotriene C4 synthase, gene 2 L homeolog)
- bdnf.L (brain-derived neurotrophic factor L homeolog)
- tnf.L (tumor necrosis factor L homeolog)
- rela.S (RELA proto-oncogene, NF-kB subunit S homeolog)
- nos2.L (nitric oxide synthase 2 L homeolog)

Identifier: DOID:0050847
Synonyms: hypersomnia with periodic respiration; sleep apneas; sleep apnea syndrome; sleep disordered breathing; sleep hypopnea
Parent terms: is a Intrinsic Sleep Disorders; is a Apnea
Child terms with annotated genes: obstructive sleep apnea (75); central sleep apnea (9)
